# spinal cord astrocytoma

Organism: Homo sapiens
Source: Harmonizome dataset DISEASES Text-mining Gene-Disease Association Evidence Scores
Set type: disease
Association: gene-disease associations from automated text-mining of biomedical literature
Measurement: association by text-mining

Genes (8):
GFAP, MGMT, BSG, IDH1, ABCG2, IFNB1, CD44, SMUG1
